Gene set: TG(20:1(11Z)/18:3(9Z,12Z,15Z)/18:3(9Z,12Z,15Z))
Species: Homo sapiens
Database: Harmonizome dataset HMDB Metabolites of Enzymes
Link: http://www.hmdb.ca/metabolites/HMDB50749
Set type: metabolite
Association: protein-metabolite associations by manual literature curation
Measurement: association by literature curation

Genes (34):
DGAT1, CPT1B, MOGAT2, LIPA, PNPLA4, APOB, LIPF, LIPG, APOA1, APOA5, MTTP, CPT1A, CETP, PLB1, DGAT2, MOGAT1, P4HB, PNLIP, APOA4, APOC3, CES1, LIPE, PNPLA3, PNLIPRP2, SLC27A1,
PNLIPRP1, MGLL, APOE, LIPC, CD36, MOGAT3, CPT2, LPL, CEL
